mitochondrial membrane organization
Saccharomyces cerevisiae S288C, Gene Ontology annotations

A process that is carried out at the cellular level which results in the assembly, arrangement of constituent parts, or disassembly of a mitochondrial membrane, either of the lipid bilayer surrounding a mitochondrion.

Identifier: GO:0007006
Synonyms: mitochondrial membrane organisation
Parent terms: is a mitochondrion organization; is a membrane organization
Child terms with annotated genes: inner mitochondrial membrane organization (43); outer mitochondrial membrane organization (23); protein insertion into mitochondrial membrane (27)
Aspect: biological process
Evidence codes: IDA direct assay; IEA electronic annotation; IMP mutant phenotype

Genes annotated directly (6):
- CRD1 (cardiolipin synthase): involved in, IMP PMID:10777514
- CYC2 (oxidoreductase): involved in, IMP PMID:11488609
- MGM1 (dynamin-related GTPase MGM1): involved in, IDA PMID:12566426; IDA PMID:12707284
- SAR1 (Arf family GTPase SAR1): involved in, IMP PMID:27101143
- TOM20 (TOM complex receptor protein TOM20): involved in, IEA
- TOM40 (TOM complex pore protein TOM40): involved in, IEA

Further genes annotated to more specific terms (57):
MIC60, TIM23, MDM10, TAZ1, MIC27, TIM10, ATP14, TOM5, TIM54, MSS2, TOM22, SAM50, TIM13, TIM22, MCO6, UPS2, TOM6, SHE9, MGR2, FZO1, DJP1, UGO1, TIM50, SAM37, YLH47,
TIM12, OXA1, MBA1, AIM24, TIM8, TIM21, TIM17, TIM9, MIM1, MIC26, COX18, ATP20, MIC10, MDM12, TOM71, SDH3, MIC19, MDM38, ACL4, MIM2, MIC12, PNT1, PHB1, TIM18, TOM7,
BCS1, TIM11, TOM70, MRX15, UBC8, SAM35, MMM1
